Organism: Homo sapiens
Source: ChEA3 tissue library, lymphatic
Content: genes co-expressed with the factor in samples of this tissue

Co-expressed genes (300):
SSBP3, MAGEL2, AGTR2, CCDC8, NYNRIN, CAPN6, TMEM72, COL5A1, RP11-872D17.8, DACT1, KANK4, ELFN1, FOXO6, SEMA6D, CLEC2L, ZNF503, LINGO1, COL3A1, EMILIN3, COL27A1, IGDCC4, BGN, ST8SIA2, PKDCC, ANKRD65,
PTK7, PTPRD, NOTCH3, LEFTY1, SFRP5, IGF2, MEST, CRABP2, FOXN1, COL6A6, COL16A1, KIF12, DEFA6, HS6ST1, ROBO1, PAX1, FOXS1, KRT19P1, CYP26B1, PABPC4L, ISLR, CRYGN, DDR1, IL1RAPL2, PIK3R2,
TMEM132E, EDNRA, TGFBI, EFNB3, THY1, IRS4, PBX1, CAPN11, DPEP1, COL1A1, OLFM3, FAM163A, SORCS2, JPH1, COL6A1, NGFR, BCL9, HBG2, PRSS16, AC104389.2, PLPPR5, NKAIN4, SST, H1-0, ADCYAP1R1,
WNK2, HBZ, CCL25, PSMB11, HEYL, BCAM, MAGED1, OBSL1, CDIPT, CNTNAP2, ANTXR1, SLC20A2, MAPK4, LRRC17, AEBP1, PDGFRB, CD248, SPOCK1, HES3, ADGRL1, ASAP3, CDC42EP4, GPC6, MTSS2, DMRT2,
NPFFR2, LRRC4B, HBA2, ADAMTS10, HBG1, KIAA1549, HDGF, CBX2, DLK1, SHISA7, ASCL1, SLC46A1, PRKCG, HBE1, PNMA8A, CLDN1, HMGA1P5, ARHGAP42, PALM3, PRSS35, TRIM10, MADCAM1, SMTNL2, GAL3ST4, MACROH2A2,
RAG1, KRT8P11, CDHR5, RIPOR3, PCDH18, RP1-37N7.5, ADAMTS12, ENTPD2, TBATA, NXPH2, LTBP4, NPHS2, CRYBA2, SOWAHA, PLEK2, HKDC1, RBP1, MYBPHL, RNF186, CLDN6, ALAS2, CHRM2, FRAS1, SYPL2, QPRT,
PRR23D1, STRADB, SPTA1, BOC, PLA2G1B, TMEM278, HBBP1, HBA1, HBM, PLTP, GFRA3, HEMGN, SLC46A2, GYPA, AC084121.17, RBPJL, UTF1, CYS1, AC104389.1, ALAD, EPX, VASN, LSM3P3, FATE1, AQP12B,
CD4, PNLIPRP1, PNLIPRP2, CFTR, CPA2, SLC17A8, AKR1C1, CEL, CELA3A, CPA1, CLPS, SYCN, CTRB2, CHGA, INS, HSD3B7, CCKAR, EPB42, CTRB1, SPX, GP2, MAGED2, CA12, REG3G, SEZ6L2,
EMILIN1, GCG, PHLDA3, EGFR, PKP1, S100A14, GAP43, PRSS1, UNC5B, KIRREL1, PTF1A, ASTN1, AHSP, NFATC4, GYPB, ADAMTS14, C1orf198, FGFR4, PRR23D2, CTD-2005D20.1, TPSP2, SCGN, SMARCA4, OLFM2, PLEKHA6,
RTKN, MYH14, SLC2A10, AXIN2, ADGRA2, KCNK16, CRABP1, IRS1, EFNB1, WNT4, FGFR2, XPO7, SPARC, RHOV, AQP12A, NAT14, CD1E, C1S, CGREF1, CD1B, TNN, UBE2H, PTPRU, SERPINI2, CPB1,
PRSS50, INHBE, LY6H, DRD1, ZNF512B, COL6A2, CIMIP2C, CTD-2139B15.1, GABRA1, GLIS2, TMEM151A, TEAD3, SERPING1, CCDC177, VWA1, PTPRF, KCNIP3, FBN3, PPY, MIMS2, RP6-149D17.1, C4A, SEMA5B, SLC28A1, HMBS,
SAMD1, NKX6-1, HPD, SEPHS1, TMCC2, FAM20C, LIN28B, SLC6A8, SCTR, FBXO17, PPDPF, GATA1, TNFRSF1A, CUX1, EPHB3, IGF2BP1, ROR2, C1R, PRDX2, CTRC, NFIX, COL6A3, NECTIN1, PNMA8B, GPX2

Transcription factor: GLI2 (GLI family zinc finger 2)
